Organism: Mus musculus
Source: miEAA, miRPathDB GO Biological process mature

microRNAs (2):
- mmu-miR-2861
- mmu-miR-33-5p

microRNA set: regulation of smooth muscle cell proliferation
